GO term: cell proliferation in bone marrow
Species: Canis lupus familiaris
Database: Gene Ontology annotations
Description: The multiplication or reproduction of cells, resulting in the expansion of a cell population in the bone marrow.
Identifier: GO:0071838
Synonyms: bone marrow cell proliferation
Parent terms: is a cell population proliferation
Aspect: biological process
Evidence codes: IEA electronic annotation

Genes annotated directly (1):
- ACE (angiotensin I converting enzyme): involved in, IEA
